Organism: Mus musculus
Source: RegNetwork

Targets (30):
- Ccnh (cyclin H)
- Cdc40 (cell division cycle 40)
- Cdc5l (cell division cycle 5-like)
- Cdk7 (cyclin dependent kinase 7)
- Crnkl1 (crooked neck pre-mRNA splicing factor 1)
- Ercc2 (excision repair cross-complementing rodent repair deficiency, complementation group 2)
- Ercc3 (excision repair cross-complementing rodent repair deficiency, complementation group 3)
- Ercc5 (excision repair cross-complementing rodent repair deficiency, complementation group 5)
- Ercc6 (excision repair cross-complementing rodent repair deficiency, complementation group 6)
- Ercc8 (excision repaiross-complementing rodent repair deficiency, complementation group 8)
- Ewsr1 (Ewing sarcoma breakpoint region 1)
- Foxp3 (forkhead box P3)
- Gtf2h3 (general transcription factor IIH, polypeptide 3)
- Gtf2h4 (general transcription factor II H, polypeptide 4)
- Isy1 (spliceosome associated protein)
- Mnat1 (menage a trois 1)
- Polr2b (polymerase (RNA) II (DNA directed) polypeptide B)
- Polr2d (polymerase (RNA) II (DNA directed) polypeptide D)
- Polr2e (polymerase (RNA) II (DNA directed) polypeptide E)
- Polr2f (polymerase (RNA) II (DNA directed) polypeptide F)
- Polr2g (polymerase (RNA) II (DNA directed) polypeptide G)
- Polr2h (polymerase (RNA) II (DNA directed) polypeptide H)
- Polr2i (polymerase (RNA) II (DNA directed) polypeptide I)
- Polr2j (polymerase (RNA) II (DNA directed) polypeptide J)
- Polr2k (polymerase (RNA) II (DNA directed) polypeptide K)
- Polr2l (polymerase (RNA) II (DNA directed) polypeptide L)
- Prpf8 (pre-mRNA processing factor 8)
- Sf3b2 (splicing factor 3b, subunit 2)
- Snw1 (SNW domain containing 1)
- Tcea1 (transcription elongation factor A (SII) 1)

Regulator: Xab2 (XPA binding protein 2)
